Disease: neurodevelopmental disorder plus optic atrophy
Species: Homo sapiens
Database: GenCC gene-disease validity submissions
Identifier: MONDO:0968947

Genes (1):
- SNF8 (SNF8 subunit of ESCRT-II): moderate (autosomal recessive, PanelApp Australia) PMID:38423010; moderate (autosomal recessive, G2P) PMID:38423010
